# ketone body metabolic process (GO:1902224)

Organism: Homo sapiens
Source: miEAA, GO Annotations indirect mature

microRNAs (4):
hsa-miR-23b-3p, hsa-miR-1260b, hsa-miR-9-5p, hsa-miR-21-5p
